Organism: Mus musculus
Source: Alliance of Genome Resources disease annotations
Evidence codes: IEA electronic annotation

Associated genes (1):
- Atp6v0a1 (ATPase, H+ transporting, lysosomal V0 subunit A1): implicated via orthology, IEA based on ATP6V0A1 (Hsa)

Disease: developmental and epileptic encephalopathy 104
A developmental and epileptic encephalopathy characterized by developmental delay in the first few months of life and drug-resistant focal and generalized tonic-clonic seizures that has material basis in heterozygous mutation in the ATP6V0A1 on chromosome 17q21.
Identifier: DOID:0070390
Synonyms: DEE104; early infantile epileptic encephalopathy 104
Parent terms: is a autosomal dominant disease; is a developmental and epileptic encephalopathy
